# hsa-miR-525-3p

Organism: Homo sapiens
Source: Harmonizome dataset TargetScan Predicted Nonconserved microRNA Targets
Set type: microRNA
Association: target gene-microRNA associations predicted using nonconserved miRNA seed sequences
Measurement: association by computational motif search

Genes (52):
- TCEA3 (transcription elongation factor A3)
- NDUFS3 (NADH:ubiquinone oxidoreductase core subunit S3)
- SH3BGR (SH3 domain binding glutamate rich protein)
- XPNPEP3 (X-prolyl aminopeptidase 3)
- PLXNB3 (plexin B3)
- PHLDA2 (pleckstrin homology like domain family A member 2)
- NDFIP1 (Nedd4 family interacting protein 1)
- CACNG8 (calcium voltage-gated channel auxiliary subunit gamma 8)
- ZNF175 (zinc finger protein 175)
- SIRT3 (sirtuin 3)
- RNASEH2C (ribonuclease H2 subunit C)
- ESRRB (estrogen related receptor beta)
- GRIK3 (glutamate ionotropic receptor kainate type subunit 3)
- CPN2 (carboxypeptidase N subunit 2)
- SACM1L (SAC1 like phosphatidylinositide phosphatase)
- ASAP1 (ArfGAP with SH3 domain, ankyrin repeat and PH domain 1)
- HGH1 (HGH1 cochaperone)
- SPNS2 (SPNS lysolipid transporter 2, sphingosine-1-phosphate)
- ATXN3 (ataxin 3)
- MATCAP1 (microtubule associated tyrosine carboxypeptidase 1)
- ZC3HAV1 (zinc finger CCCH-type containing, antiviral 1)
- AFAP1 (actin filament associated protein 1)
- SHF (Src homology 2 domain containing F)
- SUSD2 (sushi domain containing 2)
- SEMG1 (semenogelin 1)
- ZIK1 (zinc finger protein interacting with K protein 1)
- RSL24D1 (ribosomal L24 domain containing 1)
- PNPO (pyridoxamine 5'-phosphate oxidase)
- SEC22C (SEC22 homolog C, vesicle trafficking protein)
- IRX5 (iroquois homeobox 5)
- PITX1 (paired like homeodomain 1)
- CFC1 (cryptic, EGF-CFC family member 1)
- CCR5 (C-C motif chemokine receptor 5)
- DDX31 (DEAD-box helicase 31)
- RIMBP3B (RIMS binding protein 3B)
- RIMBP3 (RIMS binding protein 3)
- RIMBP3C (RIMS binding protein 3C)
- H2BC21 (H2B clustered histone 21)
- DDN (dendrin)
- STRN (striatin)
- SLC25A12 (solute carrier family 25 member 12)
- GNB4 (G protein subunit beta 4)
- HABP2 (hyaluronan binding protein 2)
- SLC37A4 (solute carrier family 37 member 4)
- HSD11B1L (hydroxysteroid 11-beta dehydrogenase 1 like)
- FFAR3 (free fatty acid receptor 3)
- METTL16 (methyltransferase 16, RNA N6-adenosine)
- GNL1 (G protein nucleolar 1)
- NAP1L5 (nucleosome assembly protein 1 like 5)
- SLC66A2 (solute carrier family 66 member 2)
- IKZF1 (IKAROS family zinc finger 1)
- PLCG1 (phospholipase C gamma 1)

Link: http://www.targetscan.org/cgi-bin/targetscan/vert_70/targetscan.cgi?mirg=hsa-miR-525-3p
